endoplasmic reticulum-golgi intermediate compartment
Homo sapiens, Harmonizome dataset GO Cellular Component Annotations 2015

A complex system of membrane-bounded compartments located between endoplasmic reticulum (ER) and the Golgi complex, with a distinctive membrane protein composition; involved in ER-to-Golgi transport. (Gene Ontology, GO_0005793)

Link: http://amigo.geneontology.org/amigo/term/GO:0005793
Set type: cellular component

Genes (58):
- P4HB (prolyl 4-hydroxylase subunit beta)
- HSPA5 (heat shock protein family A (Hsp70) member 5)
- YIF1A (Yip1 interacting factor homolog A, membrane trafficking protein)
- TMED9 (transmembrane p24 trafficking protein 9)
- GBF1 (golgi brefeldin A resistant guanine nucleotide exchange factor 1)
- INPP5B (inositol polyphosphate-5-phosphatase B)
- CLN8 (CLN8 transmembrane ER and ERGIC protein)
- CA4 (carbonic anhydrase 4)
- PDIA6 (protein disulfide isomerase family A member 6)
- MCFD2 (multiple coagulation factor deficiency 2, ER cargo receptor complex subunit)
- NUCB2 (nucleobindin 2)
- UGGT2 (UDP-glucose glycoprotein glucosyltransferase 2)
- PTPN2 (protein tyrosine phosphatase non-receptor type 2)
- SERPINH1 (serpin family H member 1)
- RER1 (retention in endoplasmic reticulum sorting receptor 1)
- UGGT1 (UDP-glucose glycoprotein glucosyltransferase 1)
- GOLGB1 (golgin B1)
- TMED5 (transmembrane p24 trafficking protein 5)
- LMAN2 (lectin, mannose binding 2)
- LMAN1 (lectin, mannose binding 1)
- RAB1B (RAB1B, member RAS oncogene family)
- NAT8 (N-acetyltransferase 8 (putative))
- IST1 (IST1 factor associated with ESCRT-III)
- FN1 (fibronectin 1)
- MPPE1 (metallophosphoesterase 1)
- MYDGF (myeloid derived growth factor)
- TMED3 (transmembrane p24 trafficking protein 3)
- TRAPPC12 (trafficking protein particle complex subunit 12)
- MYO18A (myosin XVIIIA)
- SEC22B (SEC22 homolog B, vesicle trafficking protein)
- NUCB1 (nucleobindin 1)
- PROM1 (prominin 1)
- TMED1 (transmembrane p24 trafficking protein 1)
- TMED2 (transmembrane p24 trafficking protein 2)
- GJB2 (gap junction protein beta 2)
- MAN1A1 (mannosidase alpha class 1A member 1)
- KDELR1 (KDEL endoplasmic reticulum protein retention receptor 1)
- GNPNAT1 (glucosamine-phosphate N-acetyltransferase 1)
- DDHD2 (DDHD domain containing 2)
- DICER1 (dicer 1, ribonuclease III)
- SEC23IP (SEC23 interacting protein)
- ERGIC1 (endoplasmic reticulum-golgi intermediate compartment 1)
- ANPEP (alanyl aminopeptidase, membrane)
- SCYL1 (SCY1 like pseudokinase 1)
- SURF4 (surfeit 4)
- COPB1 (coat protein complex I subunit beta 1)
- NAT8B (N-acetyltransferase 8B (putative, gene/pseudogene))
- CNIH4 (cornichon family member 4)
- SLC35H1 (solute carrier family 35 member H1)
- STX17 (syntaxin 17)
- ECPAS (Ecm29 proteasome adaptor and scaffold)
- CHP1 (calcineurin like EF-hand protein 1)
- ERP44 (endoplasmic reticulum protein 44)
- GOLGA3 (golgin A3)
- RAB37 (RAB37, member RAS oncogene family)
- STK17B (serine/threonine kinase 17b)
- RGMB (repulsive guidance molecule BMP co-receptor b)
- TMED10 (transmembrane p24 trafficking protein 10)
